# POU5F1 (POU class 5 homeobox 1)

Organism: Homo sapiens
Source: ChEA3 tissue library, other lower GI
Content: genes co-expressed with the factor in samples of this tissue

Co-expressed genes (300):
OPRPN, TPD52L1, CTAGE9, FAM177A1, RNASET2, ATP6V1C2, GPT2, TLR5, PAX2, TESMIN, APOL2, ABCG1, SLC25A48, PRB3, RHEX, ICA1, FAIM, APOL1, TMEM154, DUOX1, RORC, CCNB3P1, ARHGEF35, ASRGL1, DNAJC15,
ODAD1, MAPK8IP1, RP11-190A12.7, DGLUCY, KRT8P15, TMEM101, TM7SF2, C6orf141, MTCO2P22, DHFR2, DNAI7, NOXA1, CAPS, SLC25A38, DUOXA1, SLC25A29, RP11-429P3.2, ANKUB1, DRAXIN, HOXB7, KB-1396H2.2, MUC1, LARGE2, JHY, SCGB1D2,
MT1X, HOXB5, ATP6V1H, RP11-624J6.2, CYP26A1, SH3GLB2, CFAP57, UPK1B, MT1F, USP43, CD200, RASEF, ILDR1, DNAAF1, ZNF528, CHRNA10, OCIAD2, FRMPD1, FHAD1, HLA-DMB, THEM4, AP2A2, BBOF1, HEBP2, FLACC1,
SLC34A2, MAP7, ALDH3B2, SCGB1D4, LBHD1, SMIM5, SLC60A1, HGD, CITED4, GMPR, PLEKHG7, BTBD7P1, ALDH6A1, GP6, RPS6KA5, SYTL1, SYCE2, ZMYND8, GAPDHP66, RCC2P6, PRKX, RECQL5, BICDL2, SAT1, PDE6B,
MT1G, ZNF620, SPAG1, SCNN1A, MPC1, RAPGEF3, CXorf38, HES2, KB-1980E6.2, RP11-385J1.3, RP5-837O21.2, PILRB, CD28, RP11-690C23.5, ACTL7B, CTD-2313J17.3, CTC-518B2.8, PRSS29P, CYCSP5, PER2, MRPS15P1, MMACHC, DEFB1, PUS1, RP4-569D19.5,
RP11-350D23.4, RP11-471G13.2, CABYR, ABCB9, EIF1P7, PYDC1, KRT19, LARP1B, GMEB1, CRIP1, ISG20, LRRC2, ZNF611, CROCCP1, SCGB2A1, ZNF320, CES4A, LHFPL4, BCRP7, WDR45B, AC083899.1, RP11-458F8.3, RP11-346J10.3, CWH43, SNRPGP2,
IFT56, SLC30A2, ZNF814, NOS2P3, CCNG1P1, RP11-383F6.1, LIMS4, ID1, MTRNR2L4, M1AP, ATOH8, PLXNA3, MT1E, RP11-358L22.2, EIF4A2P3, AL358852.1, FXYD4, RP11-444E17.6, C2CD4B, LL0XNC01-221F2.2, PAPSS1, ATP2B2, NPFFR1, DHX9P1, GRM6,
GPAA1P2, MYT1L, EXPH5, RP11-401L13.4, FOSL1P1, TFCP2L1, ST3GAL6, TEC, TRIM41, KRT8P28, ZNF750, SLC43A1, RP3-454G6.2, RBFOX3, VWA3A, PDCD6IPP2, PIR, MT1M, MT-ND3, SLC2A9, MGST2, RPL5P17, RNF113B, GNAS, CAPN12,
RP11-496D1.2, HOMER2, LIN28A, OPRD1, C5AR2, PAK6, P2RX5-TAX1BP3, PPP1R42, RP11-14I17.1, ORAI2, YTHDF2P1, GP5, MTND5P16, MTND4P35, FBXO27, CTC-454I21.3, MTND4LP30, GNAQP1, ADAMTS8, FBXW4, CXCL17, GLYATL3, ERC2, METTL25B, DYDC1,
MMP26, AC069542.1, BNIPL, ATP13A2, IFT54, CCDC191, AC025335.1, SPHAR, ANKRD35, WDR13, CECR2, POLN, RNPC3, ZNF321P, CTC-539A10.7, RP11-192H23.4, SLC46A2, RYR3, RP11-345J4.5, TNFRSF17, IL20RA, KCNJ14, FRG1FP, CRIP2, CFAP100,
CHRNB4, UPF2, FOXRED1, ATP1A4, BNIP3, FTLP14, FUT2BP, ODAD4, DTNB, PRRG4, OR7C1, KRT23, DNAI2, ENTPD3, CCDC54, SLC7A4, ZNF556, RP11-570L14.1, UBXN10, ZBTB3, KLK11, FKBP4P2, RRM2P4, ATAD3C, FANK1,
CD9, TOB1, NECTIN4, RINL, AC002985.3, SLC47A2, RABL2B, MAGI1, PITPNM3, CDHR4, LTBR, PNPT1, SLC35E3, UCP2, BEST1, DYNLRB2, SERINC2, CCR4, CEP104, CAMK2B, RP5-1198O20.5, LPAR2, BRICD5, RPF2, CNPY1
